Organism: Homo sapiens
Source: miEAA, miRTarBase mature

microRNAs (1):
- hsa-miR-124-3p

microRNA set: GRIA3
